Cystophora cristata: curated Gene Ontology annotations
Source: UniProt-GOA
Evidence codes: ISS sequence or structural similarity

NADH dehydrogenase (ubiquinone) activity (molecular function, GO:0008137)
- MT-ND4L (NADH-ubiquinone oxidoreductase chain 4L): enables, ISS

cytoplasm (cellular component, GO:0005737)
- SRY (Sex-determining region Y protein): located in, ISS

mitochondrial inner membrane (cellular component, GO:0005743)
- MT-CYB (Cytochrome b): located in, ISS
- MT-ND4L: located in, ISS

nuclear speck (cellular component, GO:0016607)
- SRY: located in, ISS

nucleus (cellular component, GO:0005634)
- SRY: located in, ISS

respiratory chain complex I (cellular component, GO:0045271)
- MT-ND4L: part of, ISS
